Congenital Structural Myopathy
Homo sapiens, Enrichr library DisGeNET

Set type: genes associated with a disease
Resource: https://www.disgenet.org

Genes (18):
- SELENON (selenoprotein N)
- ACTA1 (actin alpha 1, skeletal muscle)
- MTM1 (myotubularin 1)
- TPM2 (tropomyosin 2)
- MTMR14 (myotubularin related protein 14)
- MTMR2 (myotubularin related protein 2)
- SPEG (striated muscle enriched protein kinase)
- RYR1 (ryanodine receptor 1)
- BIN1 (bridging integrator 1)
- MYF6 (myogenic factor 6)
- CCDC78 (coiled-coil domain containing 78)
- TPM3 (tropomyosin 3)
- STIM1 (stromal interaction molecule 1)
- MTMR12 (myotubularin related protein 12)
- DNM2 (dynamin 2)
- MYH7 (myosin heavy chain 7)
- DES (desmin)
- ORAI1 (ORAI calcium release-activated calcium modulator 1)
